GO term: pyridoxamine phosphate oxidase activity
Species: Homo sapiens
Database: Gene Ontology annotations
Description: Catalysis of the reaction: pyridoxamine 5'-phosphate + H2O + O2 = pyridoxal 5'-phosphate + NH4+ + H2O2. This activity can also oxidize pyridoxine 5'-phosphate to pyridoxal 5'-phosphate + H2O2.
Identifier: GO:0004733
Parent terms: is a oxidoreductase activity, acting on the CH-NH2 group of donors, oxygen as acceptor
Aspect: molecular function
Evidence codes: EXP inferred from experiment; IBA biological aspect of ancestor; IDA direct assay; IEA electronic annotation

Genes annotated directly (1):
- PNPO (pyridoxamine 5'-phosphate oxidase): enables, IDA PMID:12824491; EXP PMID:15182361; IDA PMID:15772097; IEA; 1 more
